PMC11296347-sciadv.adp0443_sm.pdf-8-TP53_TP53
Homo sapiens, Harmonizome dataset Rummagene Transcription Factor Associations 2026

Study: PMC11296347
Set type: transcription factor
Association: gene-transcription factor associations from automated text-mining of biomedical literature
Measurement: association by text-mining

Genes (17):
AHR, APOE, ATF4, BMP10, EIF2AK3, IL4, IL5, KLF6, MEF2D, MLXIPL, MXD1, MYC, MYCL, STEAP3, TP63, UCP1, USP8
